Disease: familial GPIHBP1 deficiency
Species: Xenopus tropicalis
Database: Alliance of Genome Resources disease annotations
Description: A familial chylomicronemia syndrome characterized by refactory fasting hyperchylomicronemia, and elevated plasma triglyceride levels that has material basis in homozygous or compound heterozygous mutation in the GPIHBP1 gene on chromosome 8q24.3.
Identifier: DOID:0111420
Synonyms: familial glycosylphosphatidylinositol-anchored high density lipoprotein-binding protein 1 deficiency; GPIHBP1-RELATED CONDITION; hyperlipoproteinemia type 1D; hyperlipoproteinemia type ID
Parent terms: is a familial chylomicronemia syndrome; is a familial lipoprotein lipase deficiency; is a Hyperlipoproteinemias
Evidence codes: IEA electronic annotation

Associated genes (2):
- LOC116411567 (ly6/PLAUR domain-containing protein 2-like): implicated via orthology, IEA based on GPIHBP1 (Hsa)
- LOC116411755 (ly6/PLAUR domain-containing protein 2-like): implicated via orthology, IEA based on GPIHBP1 (Hsa)
